# translational termination

Organism: Candida dubliniensis CD36
Source: Gene Ontology annotations
Aspect: biological process
Evidence codes: IEA electronic annotation

The process resulting in the release of a polypeptide chain from the ribosome, usually in response to a termination codon (UAA, UAG, or UGA in the universal genetic code).

Genes annotated directly (2):
- CD36_05130 (uncharacterized protein): acts upstream of or within, IEA
- CD36_20650 (uncharacterized protein): acts upstream of or within, IEA

Further genes annotated to more specific terms (2):
- ERF1 (translation termination factor eRF1)
- SUP35 (translation termination factor GTPase eRF3)

Identifier: GO:0006415
Synonyms: translation termination; translational complex disassembly
Parent terms: is a protein-containing complex disassembly; part of translation
Child terms with annotated genes: cytoplasmic translational termination (2)
